Organism: Xenopus tropicalis
Source: Gene Ontology annotations
Aspect: biological process
Evidence codes: IBA biological aspect of ancestor; ISS sequence or structural similarity

Genes annotated directly (2):
- chchd4 (coiled-coil-helix-coiled-coil-helix domain containing 4): acts upstream of or within, ISS
- aifm1 (apoptosis inducing factor, mitochondria associated 1): involved in, IBA

GO term: protein import into the intermembrane space via the disulfide relay system
The import of small cysteine-containing proteins from the cytosol across the outer mitochondrial membrane via the TOM complex driven by oxidative folding.
Identifier: GO:0160203
Synonyms: MIA pathway; mitochondrial disulfide relay system; mitochondrial intermembrane space assembly pathway
Parent terms: is a protein import into mitochondrial intermembrane space
